# Valgus deformities of feet

Organism: Homo sapiens
Source: Enrichr library DisGeNET
Set type: genes associated with a disease
Resource: https://www.disgenet.org

Genes (12):
- FBN1 (fibrillin 1)
- RFT1 (RFT1 glycolipid translocator homolog)
- COL6A3 (collagen type VI alpha 3 chain)
- COL12A1 (collagen type XII alpha 1 chain)
- COL6A2 (collagen type VI alpha 2 chain)
- COL6A1 (collagen type VI alpha 1 chain)
- GDF5 (growth differentiation factor 5)
- WDR19 (WD repeat domain 19)
- CAPN1 (calpain 1)
- FKBP14 (FKBP prolyl isomerase 14)
- LONP1 (lon peptidase 1, mitochondrial)
- TCF4 (transcription factor 4)
